Organism: Homo sapiens
Source: DSigDB
Evidence: approved drug, PubChem bioassay activity

Targets (5):
- HTR1B (5-hydroxytryptamine receptor 1B)
- HTR1D (5-hydroxytryptamine receptor 1D)
- HTR1E (5-hydroxytryptamine receptor 1E)
- HTR1F (5-hydroxytryptamine receptor 1F)
- HTR1A (5-hydroxytryptamine receptor 1A)

Compound: naratriptan
